Organism: Homo sapiens
Source: Alliance of Genome Resources disease annotations
Evidence codes: IAGP association of genotype and phenotype

Associated genes (1):
- CRADD (CARD and death domain containing adaptor protein): implicated, IAGP

Disease: autosomal recessive intellectual developmental disorder 34
An autosomal recessive intellectual developmental disorder that has material basis in homozygous or compound heterozygous mutation in the CRADD gene on chromosome 12q22.
Identifier: DOID:0081200
Synonyms: autosomal recessive intellectual developmental disorder 34 with variant lissencephaly; autosomal recessive mental retardation 34 with variant lissencephaly; CRADD-RELATED CONDITION; INTELLECTUAL DISABILITY, AUTOSOMAL RECESSIVE 34; MRT34
Parent terms: is a lissencephaly; is a autosomal recessive intellectual developmental disorder
